Organism: Homo sapiens
Source: miEAA, GO Annotations indirect mature

microRNAs (36):
hsa-miR-93-5p, hsa-miR-4668-5p, hsa-miR-26a-5p, hsa-miR-571, hsa-miR-8063, hsa-miR-20a-5p, hsa-miR-4531, hsa-miR-6080, hsa-miR-519d-3p, hsa-miR-27a-5p, hsa-miR-17-5p, hsa-miR-145-5p, hsa-miR-6739-5p, hsa-miR-106b-5p, hsa-miR-106a-5p, hsa-miR-1303, hsa-miR-3682-5p, hsa-miR-3153, hsa-miR-1245b-3p, hsa-miR-4683, hsa-miR-34a-5p, hsa-miR-3606-3p, hsa-miR-6733-5p, hsa-let-7b-5p, hsa-miR-548c-3p,
hsa-miR-20b-5p, hsa-miR-4330, hsa-miR-620, hsa-miR-607, hsa-miR-526b-3p, hsa-miR-4698, hsa-miR-513a-3p, hsa-miR-26b-5p, hsa-miR-1270, hsa-miR-4282, hsa-miR-513c-3p

microRNA set: B cell activation involved in immune response (GO:0002312)
